FOS (Fos proto-oncogene, AP-1 transcription factor subunit) (part 5 of 9)
Homo sapiens, GTRD 20.06

Method: at least one ChIP-seq meta-cluster of the factor in the promoter, -1000 to +100 bp from the transcription start site

Bound genes, continued:
ENSG00000276185, ENSG00000276214, ENSG00000276233, ENSG00000276302, ENSG00000276362, ENSG00000276426, ENSG00000276427, ENSG00000276496, ENSG00000276520, ENSG00000276528, ENSG00000276535, ENSG00000276576, ENSG00000276609, ENSG00000276664, ENSG00000276678, ENSG00000276680, ENSG00000276685, ENSG00000276718, ENSG00000276771, ENSG00000276784, ENSG00000276805, ENSG00000276991, ENSG00000277035, ENSG00000277072, ENSG00000277108,
ENSG00000277142, ENSG00000277188, ENSG00000277192, ENSG00000277269, ENSG00000277357, ENSG00000277397, ENSG00000277427, ENSG00000277444, ENSG00000277460, ENSG00000277465, ENSG00000277466, ENSG00000277469, ENSG00000277500, ENSG00000277511, ENSG00000277524, ENSG00000277563, ENSG00000277583, ENSG00000277599, ENSG00000277602, ENSG00000277653, ENSG00000277718, ENSG00000277782, ENSG00000277830, ENSG00000277922, ENSG00000277967,
ENSG00000277981, ENSG00000278004, ENSG00000278009, ENSG00000278013, ENSG00000278050, ENSG00000278083, ENSG00000278104, ENSG00000278144, ENSG00000278200, ENSG00000278217, ENSG00000278237, ENSG00000278275, ENSG00000278324, ENSG00000278334, ENSG00000278382, ENSG00000278388, ENSG00000278400, ENSG00000278410, ENSG00000278513, ENSG00000278586, ENSG00000278708, ENSG00000278734, ENSG00000278862, ENSG00000278863, ENSG00000278866,
ENSG00000278896, ENSG00000278914, ENSG00000278918, ENSG00000278919, ENSG00000278922, ENSG00000278929, ENSG00000278934, ENSG00000278944, ENSG00000278952, ENSG00000278953, ENSG00000278958, ENSG00000278962, ENSG00000278963, ENSG00000278964, ENSG00000278966, ENSG00000278973, ENSG00000278980, ENSG00000278982, ENSG00000278987, ENSG00000278993, ENSG00000278997, ENSG00000278999, ENSG00000279001, ENSG00000279022, ENSG00000279025,
ENSG00000279029, ENSG00000279036, ENSG00000279040, ENSG00000279042, ENSG00000279045, ENSG00000279048, ENSG00000279063, ENSG00000279086, ENSG00000279091, ENSG00000279093, ENSG00000279106, ENSG00000279114, ENSG00000279118, ENSG00000279119, ENSG00000279123, ENSG00000279126, ENSG00000279140, ENSG00000279143, ENSG00000279144, ENSG00000279152, ENSG00000279154, ENSG00000279161, ENSG00000279164, ENSG00000279171, ENSG00000279174,
ENSG00000279183, ENSG00000279198, ENSG00000279227, ENSG00000279235, ENSG00000279243, ENSG00000279255, ENSG00000279257, ENSG00000279259, ENSG00000279275, ENSG00000279276, ENSG00000279283, ENSG00000279285, ENSG00000279286, ENSG00000279304, ENSG00000279306, ENSG00000279320, ENSG00000279322, ENSG00000279326, ENSG00000279329, ENSG00000279333, ENSG00000279334, ENSG00000279343, ENSG00000279344, ENSG00000279348, ENSG00000279352,
ENSG00000279353, ENSG00000279362, ENSG00000279363, ENSG00000279368, ENSG00000279370, ENSG00000279378, ENSG00000279384, ENSG00000279397, ENSG00000279398, ENSG00000279407, ENSG00000279409, ENSG00000279412, ENSG00000279415, ENSG00000279422, ENSG00000279430, ENSG00000279431, ENSG00000279450, ENSG00000279455, ENSG00000279459, ENSG00000279464, ENSG00000279476, ENSG00000279482, ENSG00000279488, ENSG00000279489, ENSG00000279491,
ENSG00000279498, ENSG00000279513, ENSG00000279520, ENSG00000279524, ENSG00000279525, ENSG00000279526, ENSG00000279539, ENSG00000279549, ENSG00000279554, ENSG00000279567, ENSG00000279576, ENSG00000279579, ENSG00000279581, ENSG00000279584, ENSG00000279590, ENSG00000279591, ENSG00000279593, ENSG00000279599, ENSG00000279602, ENSG00000279605, ENSG00000279608, ENSG00000279613, ENSG00000279620, ENSG00000279631, ENSG00000279635,
ENSG00000279641, ENSG00000279650, ENSG00000279660, ENSG00000279672, ENSG00000279673, ENSG00000279674, ENSG00000279676, ENSG00000279683, ENSG00000279689, ENSG00000279690, ENSG00000279691, ENSG00000279692, ENSG00000279697, ENSG00000279698, ENSG00000279699, ENSG00000279717, ENSG00000279719, ENSG00000279720, ENSG00000279733, ENSG00000279742, ENSG00000279744, ENSG00000279747, ENSG00000279748, ENSG00000279753, ENSG00000279756,
ENSG00000279758, ENSG00000279766, ENSG00000279775, ENSG00000279789, ENSG00000279794, ENSG00000279796, ENSG00000279799, ENSG00000279815, ENSG00000279824, ENSG00000279827, ENSG00000279836, ENSG00000279837, ENSG00000279840, ENSG00000279845, ENSG00000279853, ENSG00000279858, ENSG00000279862, ENSG00000279863, ENSG00000279865, ENSG00000279869, ENSG00000279879, ENSG00000279881, ENSG00000279886, ENSG00000279901, ENSG00000279925,
ENSG00000279946, ENSG00000279956, ENSG00000279957, ENSG00000279959, ENSG00000279962, ENSG00000279965, ENSG00000279988, ENSG00000279992, ENSG00000279993, ENSG00000280003, ENSG00000280027, ENSG00000280032, ENSG00000280035, ENSG00000280037, ENSG00000280042, ENSG00000280046, ENSG00000280050, ENSG00000280057, ENSG00000280063, ENSG00000280064, ENSG00000280073, ENSG00000280077, ENSG00000280092, ENSG00000280099, ENSG00000280104,
ENSG00000280109, ENSG00000280117, ENSG00000280122, ENSG00000280125, ENSG00000280129, ENSG00000280132, ENSG00000280134, ENSG00000280139, ENSG00000280152, ENSG00000280153, ENSG00000280154, ENSG00000280155, ENSG00000280157, ENSG00000280161, ENSG00000280163, ENSG00000280166, ENSG00000280167, ENSG00000280173, ENSG00000280177, ENSG00000280186, ENSG00000280187, ENSG00000280194, ENSG00000280205, ENSG00000280211, ENSG00000280212,
ENSG00000280217, ENSG00000280226, ENSG00000280232, ENSG00000280233, ENSG00000280247, ENSG00000280265, ENSG00000280277, ENSG00000280285, ENSG00000280295, ENSG00000280298, ENSG00000280302, ENSG00000280303, ENSG00000280304, ENSG00000280311, ENSG00000280326, ENSG00000280331, ENSG00000280333, ENSG00000280344, ENSG00000280351, ENSG00000280362, ENSG00000280365, ENSG00000280367, ENSG00000280371, ENSG00000280388, ENSG00000280399,
ENSG00000280416, ENSG00000280426, ENSG00000280439, ENSG00000280440, ENSG00000280443, ENSG00000280473, ENSG00000280530, ENSG00000280537, ENSG00000280571, ENSG00000280607, ENSG00000280671, ENSG00000280734, ENSG00000280744, ENSG00000280778, ENSG00000280828, ENSG00000280852, ENSG00000280890, ENSG00000280893, ENSG00000280987, ENSG00000281010, ENSG00000281039, ENSG00000281126, ENSG00000281162, ENSG00000281205, ENSG00000281311,
ENSG00000281420, ENSG00000281501, ENSG00000281527, ENSG00000281584, ENSG00000281613, ENSG00000281655, ENSG00000281657, ENSG00000281676, ENSG00000281721, ENSG00000281772, ENSG00000281808, ENSG00000281855, ENSG00000281938, ENSG00000282206, ENSG00000282278, ENSG00000282381, ENSG00000282432, ENSG00000282527, ENSG00000282682, ENSG00000282718, ENSG00000282728, ENSG00000282827, ENSG00000282836, ENSG00000282870, ENSG00000282890,
ENSG00000282988, ENSG00000282996, ENSG00000283010, ENSG00000283023, ENSG00000283064, ENSG00000283138, ENSG00000283143, ENSG00000283147, ENSG00000283151, ENSG00000283155, ENSG00000283156, ENSG00000283179, ENSG00000283186, ENSG00000283189, ENSG00000283201, ENSG00000283208, ENSG00000283219, ENSG00000283221, ENSG00000283224, ENSG00000283228, ENSG00000283234, ENSG00000283245, ENSG00000283251, ENSG00000283253, ENSG00000283269,
ENSG00000283270, ENSG00000283299, ENSG00000283332, ENSG00000283352, ENSG00000283367, ENSG00000283403, ENSG00000283411, ENSG00000283412, ENSG00000283422, ENSG00000283451, ENSG00000283467, ENSG00000283485, ENSG00000283511, ENSG00000283515, ENSG00000283519, ENSG00000283533, ENSG00000283549, ENSG00000283563, ENSG00000283580, ENSG00000283590, ENSG00000283618, ENSG00000283619, ENSG00000283623, ENSG00000283627, ENSG00000283635,
ENSG00000283669, ENSG00000283679, ENTPD1, ENTPD1-AS1, ENTPD2, ENTPD3, ENTPD3-AS1, ENTPD4, ENTPD5, ENTPD6, ENTPD7, ENTR1, ENTREP1, ENTREP3, ENY2, EOGT, EOLA1, EOLA1-DT, EOLA2, EOLA2-DT, EOMES, EP300, EP300-AS1, EP400, EP400P1,
EPAS1, EPB41, EPB41L1, EPB41L2, EPB41L3, EPB41L4A, EPB41L4B, EPB41L5, EPB42, EPC1, EPC1-AS1, EPC2, EPCAM, EPCIP-AS1, EPDR1, EPG5, EPGN, EPHA1, EPHA1-AS1, EPHA10, EPHA2, EPHA4, EPHA5, EPHA5-AS1, EPHA7,
EPHB1, EPHB2, EPHB3, EPHB4, EPHB6, EPHX1, EPHX2, EPM2A, EPM2A-DT, EPM2AIP1, EPN1, EPN2, EPN3, EPO, EPOP, EPOR, EPPK1, EPRS1, EPS15, EPS15-AS1, EPS15L1, EPS8, EPS8L1, EPS8L2, EPSTI1,
EPYC, ERAL1, ERAP1, ERAP2, ERBB2, ERBB3, ERBIN, ERC1, ERC2, ERCC1, ERCC2, ERCC4, ERCC5, ERCC6, ERCC6L, ERCC6L2, ERCC6L2-AS1, ERCC8, EREG, ERF, ERG, ERG28, ERGIC1, ERGIC2, ERH,
ERI1, ERI2, ERI3, ERICH1, ERICH5, ERICH6, ERICH6-AS1, ERICH6B, ERLEC1, ERLIN1, ERLIN2, ERLN, ERMAP, ERMARD, ERMN, ERMP1, ERN1, ERN2, ERO1A, ERO1B, ERP27, ERP29, ERP44, ERRFI1, ERV3-1,
ERVE-5, ERVK3-1, ERVW-1, ESAM, ESAM-AS1, ESCO1, ESCO2, ESD, ESF1, ESM1, ESPL1, ESPN, ESPNL, ESR1, ESR2, ESRP1, ESRP2, ESRRA, ESRRB, ESS2, ESYT1, ESYT2, ESYT3, ETAA1, ETF1,
ETFA, ETFB, ETFBKMT, ETFDH, ETFRF1, ETHE1, ETNK1, ETNK1-DT, ETNK2, ETNPPL, ETS1, ETS1-AS1, ETS2, ETV1, ETV3, ETV4, ETV5, ETV6, EVA1A, EVA1A-AS, EVA1B, EVA1C, EVC, EVI2A, EVI2B,
EVI5, EVI5L, EVL, EVPLL, EVX1-AS, EWSAT1, EWSR1, EWSR1P1, EXD1, EXD2, EXD3, EXO1, EXO5, EXOC1, EXOC2, EXOC3, EXOC3L1, EXOC4, EXOC5, EXOC5P1, EXOC6, EXOC6B, EXOC7, EXOC8, EXOG,
EXOSC1, EXOSC10, EXOSC2, EXOSC3, EXOSC4, EXOSC5, EXOSC6, EXOSC7, EXOSC8, EXOSC8P1, EXOSC9, EXPH5, EXT1, EXT2, EXTL2, EXTL3, EXTL3-AS1, EYA1, EYA2, EYA2-AS1, EYA3, EYS, EZH1, EZH2, EZR,
EZR-AS1, F11R, F12, F13A1, F2, F2R, F2RL1, F2RL2, F2RL3, F3, F8, FA2H, FAABTP, FAAH, FAAH2, FAAP100, FAAP20, FAAP24, FABP3, FABP4, FABP5, FABP5P3, FABP5P5, FABP6, FADD,
FADS1, FADS2, FADS3, FADS6, FAF1, FAF2, FAH, FAHD1, FAIM2, FALEC, FAM107A, FAM107B, FAM110A, FAM110C, FAM111A, FAM111A-DT, FAM111B, FAM114A1, FAM114A2, FAM117A, FAM117B, FAM120AOS, FAM120B, FAM124B, FAM131A,
FAM131B, FAM131B-AS2, FAM133A, FAM133B, FAM133GP, FAM135A, FAM135B, FAM13A, FAM13B, FAM149A, FAM149B1, FAM149DP, FAM151B, FAM151B-DT, FAM156A, FAM157D, FAM161A, FAM161B, FAM162A, FAM167A, FAM167B, FAM168A, FAM168B, FAM169BP, FAM171A2,
FAM171B, FAM174A, FAM174A-DT, FAM174B, FAM174C, FAM177B, FAM178B, FAM180A, FAM184A, FAM185A, FAM186A, FAM187A, FAM193A, FAM193B, FAM197Y1, FAM199X, FAM204A, FAM20A, FAM20B, FAM20C, FAM216A, FAM217B, FAM219A, FAM219B, FAM21EP,
FAM220A, FAM221A, FAM221B, FAM222A, FAM222A-AS1, FAM222B, FAM225A, FAM227A, FAM227B, FAM228B, FAM229B, FAM234A, FAM234B, FAM239B, FAM240C, FAM241A, FAM25A, FAM32A, FAM3A, FAM3B, FAM3C, FAM3D, FAM43A, FAM43B, FAM47E,
FAM47E-STBD1, FAM50B, FAM53B, FAM53B-AS1, FAM66B, FAM76A, FAM76B, FAM78B, FAM81A, FAM81B, FAM86B1, FAM86B3P, FAM86C1P, FAM86C2P, FAM86DP, FAM86EP, FAM86FP, FAM86GP, FAM86HP, FAM86JP, FAM86KP, FAM87B, FAM89A, FAM89B, FAM8A1,
FAM90A10P, FAM91A1, FAM9A, FAM9B, FAN1, FANCA, FANCB, FANCD2, FANCD2OS, FANCG, FANCI, FANCM, FANK1, FANK1-AS1, FAP, FAR1, FAR2, FAR2-AS1, FARP2, FARS2, FARS2-AS1, FARS2-AS2, FARSA, FARSB, FAS,
FASLG, FASN, FASTK, FASTKD1, FASTKD2, FASTKD3, FASTKD4, FASTKD5, FAT1, FAT3, FAU, FAUP3, FAUP4, FAXDC2, FBF1, FBH1, FBL, FBLIM1, FBLN1, FBLN2, FBLN5, FBLN7, FBN1, FBN1-DT, FBN2,
FBN3, FBP1, FBP2P1, FBRS, FBRSL1, FBXL12, FBXL13, FBXL14, FBXL16, FBXL17, FBXL18, FBXL19, FBXL19-AS1, FBXL2, FBXL20, FBXL22, FBXL3, FBXL5, FBXL7, FBXL8, FBXL9P, FBXO10, FBXO11, FBXO15, FBXO16,
FBXO17, FBXO2, FBXO21, FBXO22, FBXO24, FBXO25, FBXO27, FBXO28, FBXO3, FBXO30, FBXO31, FBXO32, FBXO33, FBXO34, FBXO34-AS1, FBXO36, FBXO38, FBXO39, FBXO4, FBXO41, FBXO42, FBXO44, FBXO45, FBXO46, FBXO47,
FBXO48, FBXO5, FBXO7, FBXO8, FBXO9, FBXW11, FBXW2, FBXW4, FBXW5, FBXW7, FBXW8, FBXW9, FCAR, FCER1G, FCER2, FCF1, FCGR2A, FCGR3A, FCGRT, FCHO1, FCHO2, FCHSD1, FCHSD2, FCMR, FCN3,
FCRL1, FCRLA, FCRLB, FCSK, FDCSP, FDFT1, FDPS, FDPSP9, FDX1, FDX2, FDXACB1, FDXR, FECH, FEM1A, FEM1B, FEN1, FENDRR, FER, FER1L4, FER1L6-AS1, FERMT1, FERMT2, FERMT3, FERRY3, FES,
FETUB, FEZ2, FFAR2, FFAR3, FGB, FGD2, FGD3, FGD4, FGD5-AS1, FGD6, FGF1, FGF12, FGF14, FGF14-AS2, FGF14-IT1, FGF17, FGF18, FGF2, FGF21, FGF22, FGF23, FGF5, FGF7, FGF8, FGF9,
FGFBP3, FGFR1, FGFR1OP2, FGFR2, FGFR4, FGFRL1, FGGY, FGL1, FGL2, FGR, FH, FHAD1, FHAD1-AS1, FHIP1A, FHIP1A-DT, FHIP1B, FHIP2A, FHIP2B, FHIT, FHL1, FHL1P1, FHL2, FHL3, FHOD1, FHOD3,
FIBCD1, FIBIN, FIBP, FICD, FIG4, FIGN, FIGNL1, FILIP1, FILIP1L, FIP1L1, FIRRE, FIRRM, FIS1, FITM1, FITM2, FIZ1, FJX1, FKBP10, FKBP11, FKBP14, FKBP15, FKBP1A, FKBP1B, FKBP2, FKBP3,
FKBP4, FKBP5, FKBP7, FKBP8, FKBP9, FKBP9P1, FKBPL, FKTN, FKTN-AS1, FLACC1, FLAD1, FLCN, FLG, FLG-AS1, FLI1, FLII, FLJ13224, FLJ20712, FLJ30679, FLJ33534, FLJ46284, FLNA, FLNB, FLNB-AS1, FLNC,
FLNC-AS1, FLOT1, FLOT2, FLRT2, FLRT3, FLT1, FLT3LG, FLT4, FLVCR1, FLVCR1-DT, FLVCR2, FLYWCH1, FLYWCH2, FMC1, FMC1-LUC7L2, FMN1, FMN2, FMNL1, FMNL2, FMNL3, FMO1, FMO4, FMO5, FMO9P, FMOD,
FMR1, FMR1-AS1, FN1, FN3KRP, FNBP1, FNBP1L, FNBP4, FNDC11, FNDC3A, FNDC3B, FNDC5, FNDC7, FNIP1, FNIP2, FNTA, FNTB, FO704657.1, FOCAD, FOCAD-AS1, FOS, FOSB, FOSL1, FOSL2, FOXA1, FOXA3,
FOXB1, FOXC1, FOXC2, FOXD1, FOXD3, FOXD3-AS1, FOXF1, FOXG1, FOXJ1, FOXJ3, FOXK1, FOXK2, FOXL1, FOXL2, FOXL2NB, FOXM1, FOXN2, FOXN3, FOXN3-AS1, FOXO1, FOXO1B, FOXO3, FOXO4, FOXP1, FOXP2,
FOXP4, FOXP4-AS1, FOXRED1, FOXRED2, FOXS1, FP565171.1, FPGS, FPGT, FPGT-TNNI3K, FPR1, FPR2, FRA10AC1, FRAT1, FRAT2, FRG1, FRG1-DT, FRG1BP, FRG1CP, FRG1HP, FRK, FRMD3, FRMD4A, FRMD4B, FRMD5, FRMD6,
FRMD6-AS1, FRMD8, FRMPD1, FRMPD2, FRRS1, FRS2, FRS3, FRY, FRYL, FSAF1, FSBP, FSCN1, FSD1, FSD1L, FSIP1, FSIP2, FST, FSTL1, FSTL3, FSTL4, FTCD, FTCDNL1, FTH1, FTL, FTLP10,
FTO, FTSJ1, FTSJ3, FTX, FUBP1, FUBP3, FUCA1, FUCA2, FUNDC1, FUNDC2, FUOM, FURIN, FUS, FUT1, FUT3, FUT6, FUT7, FUT8, FUZ, FXR1, FXR2, FXYD1, FXYD2, FXYD5, FXYD6,
FXYD6-FXYD2, FYB1, FYCO1, FYN, FYRD1, FYTTD1, FZD1, FZD2, FZD3, FZD4, FZD4-DT, FZD5, FZD6, FZD7, FZD8, FZR1, G2E3, G3BP1, G3BP1P1, G3BP2, G6PC2, G6PC3, G6PD, GAA, GAB1,
GAB2, GAB3, GABARAP, GABARAPL1, GABARAPL3, GABBR1, GABBR2, GABPA, GABPB1, GABPB2, GABRA2, GABRB3, GABRE, GABRR1, GABRR2, GACAT1, GAD1, GAD3P, GADD45A, GADD45B, GADD45G, GADD45GIP1, GADL1, GAK, GAL,
GAL3ST1, GAL3ST3, GAL3ST4, GALC, GALE, GALK2, GALM, GALNS, GALNT10, GALNT11, GALNT12, GALNT14, GALNT15, GALNT16, GALNT17, GALNT18, GALNT18-AS1, GALNT2, GALNT3, GALNT7-DT, GALNT8, GALNT9, GALNTL5, GALNTL6, GALP,
GALT, GAMT, GAN, GANAB, GANC, GAP43, GAPDH, GAPDHP16, GAPDHP26, GAPDHP74, GAPDHS, GAPLINC, GAPVD1, GAR1, GAR1-DT, GAREM1, GAREM2, GARIN1B, GARIN5A, GARIN5B, GARNL3, GARRE1, GARS1, GART, GAS1,
GAS1RR, GAS2, GAS2L1, GAS2L3, GAS5, GAS6, GAS7, GASK1A, GASK1B, GASK1B-AS1, GATA2, GATA3, GATA3-AS1, GATA6, GATA6-AS1, GATAD1, GATAD2A, GATAD2B, GATB, GATC, GATD1, GATD1-DT, GATM, GAU1, GBA1,
GBA1LP, GBA2, GBE1, GBF1, GBP1, GBP1P1, GBP2, GBP3, GBP5, GBP6, GBX1, GBX2, GCA, GCAT, GCAWKR, GCC1, GCC2, GCDH, GCFC2, GCGR, GCH1, GCHFR, GCK, GCKR, GCLC,
GCLM, GCN1, GCNT1, GCNT2, GCNT2P1, GCNT3, GCNT4, GCNT7, GCOM1, GCSAM, GCSH, GDA, GDAP2, GDE1, GDF11, GDF15, GDF5, GDF9, GDI2, GDNF, GDPD1, GDPD3, GDPD4, GDPD5, GDPGP1,
GEM, GEMIN2, GEMIN4, GEMIN5, GEMIN6, GEMIN7, GEMIN8, GEN1, GET1, GET3, GET4, GFAP, GFER, GFI1, GFI1B, GFM1, GFM2, GFOD1, GFOD2, GFPT1, GFPT2, GFRA2, GFUS, GFY, GGA1,
GGA2, GGA3, GGCT, GGCTP1, GGCX, GGH, GGN, GGNBP2, GGPS1, GGT1, GGT5, GGT6, GGT7, GH2, GHDC, GHET1, GHITM, GHR, GHRH, GHRHR, GHRL, GHRLOS, GID4, GID8, GIGYF1,
GIGYF2, GIHCG, GIMAP1, GIMAP1-GIMAP5, GIMAP5, GIMAP6, GIMAP8, GIN1, GINM1, GINS1, GINS2, GINS3, GINS4, GIPC1, GIPC2, GIPR, GIRGL, GIT1, GIT2, GJA1, GJA5, GJA9, GJB2, GJB3, GJB7,
GJC1, GJC3, GK, GK5, GKAP1, GLA, GLB1, GLB1L, GLB1L2, GLB1L3, GLCCI1, GLCE, GLDN, GLE1, GLG1, GLI1, GLI2, GLI3, GLI4, GLIDR, GLIPR1, GLIPR1L1, GLIPR1L2, GLIPR2, GLIS1,
GLIS2, GLIS2-AS1, GLIS3, GLMP, GLO1, GLOD4, GLP2R, GLRA3, GLRX, GLRX2, GLRX3, GLRX5, GLS, GLS2, GLT8D1, GLT8D2, GLTC1, GLTP, GLUD1, GLUD1P2, GLUD1P3, GLUL, GLYATL1, GLYATL1-AS1, GLYATL2,
GLYCTK, GLYR1, GM2A, GMCL1, GMCL1P2, GMCL2, GMDS, GMDS-DT, GMEB1, GMEB2, GMFB, GMFG, GMIP, GMNC, GMNN, GMPPA, GMPPB, GMPR, GMPR2, GMPSP1, GNA11, GNA12, GNA13, GNA15, GNA15-DT,
GNAI1, GNAI2, GNAI3, GNAL, GNAO1, GNAQ, GNAS, GNAS-AS1, GNAT2, GNAZ, GNB1, GNB1-DT, GNB1L, GNB2, GNB4, GNB5, GNE, GNG11, GNG2, GNG4, GNG5, GNG7, GNGT2, GNL1, GNL2,
GNL3, GNL3L, GNLY, GNMT, GNPAT, GNPDA1, GNPDA2, GNPNAT1, GNPTG, GNRHR2, GNS, GOLGA1, GOLGA2, GOLGA3, GOLGA4, GOLGA4-AS1, GOLGA5, GOLGA6L2, GOLGA6L7, GOLGA7, GOLGA7B, GOLGA8A, GOLGA8B, GOLGA8M, GOLGB1,
GOLIM4, GOLM1, GOLM2, GOLPH3, GOLPH3L, GOLT1A, GOLT1B, GON4L, GON7, GOPC, GORAB, GORAB-AS1, GORASP1, GORASP2, GOSR1, GOSR2, GOT1, GOT1-DT, GOT2, GP6, GPAA1, GPALPP1, GPAM, GPANK1, GPAT3,
GPAT4, GPATCH1, GPATCH11, GPATCH2, GPATCH2L, GPATCH3, GPATCH4, GPATCH8, GPBAR1, GPBP1, GPBP1L1, GPC1, GPC1-AS1, GPC2, GPC6, GPCPD1, GPD1L, GPD2, GPER1, GPHA2, GPHN, GPHRA, GPHRB, GPI, GPKOW,
GPLD1, GPN1, GPN2, GPN3, GPNMB, GPR107, GPR108, GPR132, GPR137, GPR137B, GPR137C, GPR139, GPR141, GPR146, GPR150, GPR155, GPR156, GPR158, GPR160, GPR161, GPR162, GPR17, GPR171, GPR176, GPR176-DT,
GPR180, GPR183, GPR19, GPR199P, GPR26, GPR3, GPR35, GPR37, GPR39, GPR65, GPR68, GPR78, GPR85, GPR87, GPRASP1, GPRASP3, GPRC5A, GPRC5B, GPRC5C, GPRC5D-AS1, GPRIN3, GPS2, GPSM1, GPSM2, GPSM3,
GPT, GPT2, GPX1, GPX3, GPX4, GPX5, GPX8, GRAMD1A, GRAMD1B, GRAMD1C, GRAMD2A, GRAMD2B, GRAMD4, GRAP2, GRB10, GRB2, GRB7, GREB1, GREB1L, GREB1L-AS1, GREM1, GREM2, GRHL1, GRHL2, GRHL3,
GRHPR, GRIA1, GRIA2, GRIA3, GRIA4, GRID1-AS2, GRIK1-AS3, GRIK3, GRIK4, GRIK5, GRIN2A, GRIN2D, GRIN3A, GRINA, GRIP1, GRIP2, GRIPAP1, GRK2, GRK3, GRK3-AS1, GRK4, GRK5, GRK5-AS1, GRK6, GRM2,
GRM7-AS3, GRN, GRPEL1, GRPEL2, GRPR, GRSF1, GRWD1, GS1-204I12.4, GS1-24F4.2, GSAP, GSDMA, GSDMB, GSDMC, GSDMD, GSDME, GSE1, GSE1-AS1, GSEC, GSK3A, GSK3B, GSK3B-DT, GSKIP, GSN, GSN-AS1, GSPT1,
GSPT2, GSR, GSS, GSTA4, GSTA9P, GSTCD, GSTM2, GSTM3, GSTM4, GSTO1, GSTO2, GSTO3P, GSTP1, GSTZ1, GSX1, GTF2A1, GTF2A1-AS1, GTF2A2, GTF2B, GTF2E1, GTF2E2, GTF2F1, GTF2F2, GTF2F2P2, GTF2H1,
GTF2H3, GTF2H4, GTF2H5, GTF2I, GTF2IP11, GTF2IP12, GTF2IRD1, GTF2IRD1P1, GTF3A, GTF3AP2, GTF3C1, GTF3C2, GTF3C2-AS2, GTF3C3, GTF3C4, GTF3C5, GTF3C6, GTPBP1, GTPBP2, GTPBP3, GTPBP4, GTPBP6, GTPBP8, GTSE1, GTSE1-DT,
GTSF1, GTSF1L, GUCA2A, GUCD1, GUCY1A2, GUCY1B1, GUCY1B2, GUF1, GUK1, GULP1, GUSB, GUSBP1, GUSBP11, GVINP2, GVQW3, GXYLT1, GXYLT2, GYG1, GYG2P2, GYPB, GYPC, GYS1, GZF1, GZMB, GZMK,
GZMM, GZMOP, H1-1, H1-10, H1-2, H1-3, H1-4, H1-5, H1-9P, H2AC1, H2AC10P, H2AC11, H2AC12, H2AC13, H2AC14, H2AC15, H2AC16, H2AC17, H2AC20, H2AC21, H2AC25, H2AC4, H2AC6, H2AC7, H2AC8,
H2AC9P, H2AJ, H2AL3, H2AX, H2AZ1, H2AZ2, H2AZ2-DT, H2BC1, H2BC10, H2BC11, H2BC12, H2BC13, H2BC14, H2BC15, H2BC16P, H2BC17, H2BC18, H2BC21, H2BC26, H2BC27P, H2BC3, H2BC4, H2BC5, H2BC6, H2BC7,
H2BC8, H2BC9, H2BL1P, H3-3A, H3-3B, H3-4, H3C1, H3C10, H3C11, H3C12, H3C13, H3C4, H3C5P, H3C6, H3C7, H3C9P, H3P1, H3P17, H3P3, H3P9, H4C1, H4C12, H4C13, H4C16, H4C2,
H4C3, H4C4, H4C5, H4C8, H6PD, HAAO, HABP2, HABP4, HACD1, HACD2, HACE1, HACL1, HACL2, HADH, HADHA, HADHB, HAGH, HAGHL, HAGLR, HAL, HAMP, HAND2, HAND2-AS1, HAO2, HAO2-IT1,
HAPLN1, HAPLN4, HAPSTR1, HARBI1, HARS1, HARS2, HAS1, HAS2-AS1, HAS3, HAT1, HAUS1, HAUS2, HAUS3, HAUS4, HAUS5, HAUS5-DT, HAUS6, HAUS7, HAUS8, HAVCR1, HAVCR2, HAX1, HBD, HBE1, HBEGF,
HBG1, HBG2, HBP1, HBS1L, HCAR2, HCAR3, HCCS, HCCS-DT, HCFC1, HCFC1R1, HCFC2, HCG11, HCG15, HCG18, HCG20, HCG25, HCG27, HCG9, HCN1, HCN3, HCP5, HDAC1, HDAC10, HDAC11, HDAC11-AS1,
HDAC2, HDAC3, HDAC4, HDAC4-AS1, HDAC5, HDAC6, HDAC7, HDAC8, HDAC9, HDDC2, HDGF, HDGFL2, HDGFL3, HDHD2, HDHD3, HDHD5, HDHD5-AS1, HDIP1, HDLBP, HDX, HEATR1, HEATR3, HEATR4, HEATR5A, HEATR5A-DT,
HEATR5B, HEATR6, HEBP1, HEBP2, HECA, HECTD1, HECTD2, HECTD3, HECTD4, HECW1, HECW1-IT1, HECW2, HECW2-AS1, HEG1, HEIH, HELB, HELLS, HELQ, HELZ, HELZ2, HEMGN, HEMK1, HEMK2, HENMT1, HEPH,
HEPHL1, HERC1, HERC2P2, HERC3, HERC4, HERC5, HERC6, HERPUD1, HERPUD2, HERPUD2-AS1, HES1, HES2, HES4, HES6, HESX1, HEXA, HEXA-AS1, HEXB, HEXD, HEXIM1, HEXIM2, HEY1, HEY2, HEY2-AS1, HEYL,
HFE, HGD, HGFAC, HGH1, HGS, HGSNAT, HHAT, HHEX, HHIP, HHIP-AS1, HHIPL1, HHLA2, HIBADH, HIBCH, HIC1, HID1, HIF1A, HIF1A-AS3, HIF1AN, HIF3A, HIGD1A, HIGD1AP13, HIGD1B, HIGD2A, HIGD2B,
HIKESHI, HILPDA, HILPDA-AS1, HINFP, HINT1, HINT2, HINT3, HIP1, HIP1R, HIPK1, HIPK1-AS1, HIPK2, HIPK3, HIPK4, HIRA, HIRIP3, HISLA, HIST1H3B, HIST1H3C, HIST2H2AA4, HIVEP1, HIVEP2, HIVEP3, HJURP, HJV,
HK1, HK2, HK2-DT, HKDC1, HLA-A, HLA-B, HLA-C, HLA-DMA, HLA-DMB, HLA-DOB, HLA-DPA1, HLA-DPB1, HLA-DPB2, HLA-DQA1, HLA-DQB1, HLA-DRA, HLA-DRB1, HLA-DRB5, HLA-E, HLA-F, HLA-F-AS1, HLA-G, HLA-K, HLA-L, HLA-V,
HLCS, HLF, HLTF, HLTF-AS1, HLX, HM13, HM13-AS1, HM13-IT1, HMBOX1, HMBS, HMCES, HMCN1, HMCN2, HMG20A, HMG20B, HMGA1, HMGA2, HMGB1, HMGB1P35, HMGB1P50, HMGB1P7, HMGB2, HMGB3, HMGB3P22, HMGB3P28,
HMGB3P29, HMGB3P4, HMGB4, HMGCL, HMGCR, HMGCS1, HMGCS2, HMGN1, HMGN1P15, HMGN1P17, HMGN1P33, HMGN2, HMGN2P26, HMGN3, HMGN4, HMGN5, HMGXB3, HMGXB4, HMMR, HMOX1, HMOX2, HMX2, HMX3, HNF4A, HNF4A-AS1,
HNMT, HNRNPA0, HNRNPA1, HNRNPA1P49, HNRNPA2B1, HNRNPA3, HNRNPA3P17, HNRNPAB, HNRNPC, HNRNPD, HNRNPDL, HNRNPF, HNRNPH1, HNRNPH2, HNRNPH3, HNRNPK, HNRNPL, HNRNPLL, HNRNPM, HNRNPR, HNRNPU, HNRNPUL1, HNRNPUL2, HNRNPUL2-BSCL2, HOMER1,
HOMER2, HOMER3, HOMEZ, HOOK1, HOOK2, HOOK3, HOPX, HORMAD1, HOTAIRM1, HOXA1, HOXA10, HOXA10-AS, HOXA10-HOXA9, HOXA11, HOXA11-AS, HOXA13, HOXA3, HOXA4, HOXA5, HOXA6, HOXA7, HOXA9, HOXB-AS1, HOXB-AS3, HOXB2,
HOXB3, HOXB6, HOXB7, HOXB9, HOXC-AS1, HOXC10, HOXC11, HOXC13, HOXC4, HOXC5, HOXC6, HOXC9, HOXD10, HOXD11, HOXD3, HOXD8, HOXD9, HP1BP3, HPCAL1, HPCAL4, HPD, HPF1, HPN, HPS1, HPS3,
HPS4, HPS5, HPS6, HR, HRAS, HRAT17, HRC, HRCT1, HRH1, HROB, HS1BP3-IT1, HS2ST1, HS3ST3A1, HS3ST3B1, HS3ST5, HS6ST1, HS6ST2, hsa-mir-423, HSBP1, HSCB, HSD11B1, HSD11B1-AS1, HSD11B1L, HSD17B1-AS1, HSD17B10,
HSD17B11, HSD17B12, HSD17B14, HSD17B2, HSD17B4, HSD17B6, HSD17B7, HSD17B8, HSD3B7, HSD52, HSDL1, HSDL2, HSF1, HSF2, HSF2BP, HSP90AA1, HSP90AB1, HSP90B1, HSPA12A, HSPA13, HSPA14, HSPA1A, HSPA1B, HSPA1L, HSPA2,
HSPA2-AS1, HSPA4, HSPA4L, HSPA5, HSPA5-DT, HSPA6, HSPA8, HSPA9, HSPB1, HSPB2, HSPB2-C11orf52, HSPB3, HSPB6, HSPB7, HSPB8, HSPB9, HSPBAP1, HSPBP1, HSPD1, HSPD1P10, HSPE1, HSPE1-MOB4, HSPE1P27, HSPG2, HSPH1,
HTATIP2, HTATSF1, HTD2, HTR1A, HTR1D, HTR2B, HTR3A, HTR3E, HTR5A, HTR7P1, HTRA1, HTRA2, HTRA3, HTRA4, HTT, HTT-AS, HUNK, HUS1, HUWE1, HVCN1, HYAL2, HYAL3, HYAL4, HYCC1, HYCC2,
HYDIN, HYI, HYKK, HYLS1, HYOU1, HYPK, IAH1, IAPP, IARS1, IARS2, IBA57, IBA57-DT, IBTK, ICA1, ICA1L, ICAM1, ICAM2, ICAM3, ICAM4, ICE1, ICE2, ICMT, ICMT-DT, ID1, ID2,
ID2-AS1, ID3, ID4, IDE, IDH1, IDH1-AS1, IDH2, IDH3A, IDH3B, IDH3G, IDI1, IDI2-AS1, IDO1, IDS, IDUA, IER2, IER3, IER5, IER5L, IFFO1, IFFO2, IFI16, IFI27, IFI27L1, IFI27L2,
IFI30, IFI35, IFI44, IFI44L, IFI6, IFIT1, IFIT2, IFIT3, IFIT5, IFITM1, IFITM10, IFITM2, IFITM3, IFITM5, IFNA13, IFNA21, IFNAR1, IFNAR2, IFNE, IFNGR1, IFNGR2, IFNL1, IFRD1, IFRD2, IFT122,
IFT140, IFT172, IFT20, IFT25, IFT27, IFT38, IFT46, IFT52, IFT54, IFT56, IFT57, IFT70A, IFT70B, IFT74, IFT74-AS1, IFT80, IFT88, IFTAP, IGBP1, IGDCC4, IGF1, IGF1R, IGF2BP2, IGF2BP2-AS1, IGF2BP3,
IGF2R, IGFBP2, IGFBP3, IGFBP4, IGFBP5, IGFBP6, IGFBP7, IGFL1P2, IGFL2, IGFL2-AS1, IGFL3, IGFL4, IGFLR1, IGHD2-15, IGHD3-16, IGHD3-22, IGHE, IGHM, IGHMBP2, IGHV1-14, IGHV1-3, IGHV1-67, IGHV3-21, IGHV3-63, IGHV4-30-2,
IGHV4-55, IGHV7-81, IGHVII-22-1, IGHVII-26-2, IGHVIII-67-4, IGIP, IGLC6, IGLJ4, IGLJ5, IGLL5, IGLV1-36, IGLV1-40, IGLV1-47, IGLV1-51, IGLV11-55, IGLV3-19, IGLV3-21, IGLV3-22, IGLV3-32, IGLV4-3, IGLV4-69, IGLV6-57, IGLV9-49, IGLVIV-53, IGSF10,
IGSF21, IGSF3, IGSF8, IGSF9, IGSF9B, IK, IKBIP, IKBKB, IKBKB-DT, IKBKE, IKBKG, IKZF2, IKZF4, IKZF5, IL10, IL10RA, IL10RB, IL11, IL11RA, IL12A, IL13RA2, IL15, IL15RA, IL16, IL17B,
IL17D, IL17RC, IL17RD, IL17RE, IL18R1, IL18RAP, IL19, IL1B, IL1R1, IL1R2, IL1RAP, IL1RN, IL2, IL20, IL20RB, IL21R, IL22RA1, IL23A, IL23R, IL24, IL27RA, IL2RA, IL2RB, IL2RG, IL31RA,
IL32, IL33, IL33R, IL34, IL36A, IL36G, IL40, IL4I1, IL4R, IL5, IL5RA, IL6, IL6-AS1, IL6R, IL6ST, IL6ST-DT, IL7R, IL9R, ILF2, ILF3, ILF3-DT, ILK, ILKAP, ILRUN, ILRUN-AS1,
IMMP1L, IMMP2L, IMMT, IMP3, IMP4, IMPA1, IMPA2, IMPACT, IMPDH1, IMPDH2, IMPG1, INAFM1, INAFM2, INAVA, INCA1, INCENP, ING1, ING2, ING2-DT, ING3, ING4, ING5, INHA, INHBA, INHBE,
INIP, INKA2, INKA2-AS1, INMT, INMT-MINDY4, INO80, INO80B, INO80B-WBP1, INO80C, INO80D, INO80E, INPP1, INPP4A, INPP4B, INPP5A, INPP5B, INPP5D, INPP5F, INPP5J, INPP5K, INPPL1, INSIG1, INSIG1-DT, INSIG2, INSL4,
INSL6, INSM2, INSR, INSYN2B, INTS1, INTS10, INTS11, INTS12, INTS13, INTS14, INTS15, INTS2, INTS3, INTS4, INTS5, INTS6, INTS6-AS1, INTS6L, INTS6L-AS1, INTS7, INTS8, INTS9, INTU, INVS, IP6K1,
IP6K2, IPCEF1, IPO11, IPO13, IPO4, IPO5, IPO7, IPO8, IPO9, IPO9-AS1, IPPK, IQANK1, IQCB1, IQCC, IQCE, IQCF3, IQCF5-AS1, IQCH, IQCH-AS1, IQCJ, IQCK, IQCN, IQGAP1, IQGAP2, IQGAP2-AS1,
IQGAP3, IQSEC1, IQSEC3, IQSEC3P3, IQUB, IRAG1, IRAG1-AS1, IRAG2, IRAK1, IRAK1BP1, IRAK3, IRAK4, IREB2, IRF1, IRF2, IRF2-DT, IRF2BP1, IRF2BP2, IRF2BPL, IRF3, IRF4, IRF5, IRF6, IRF7, IRF8,
IRF9, IRGQ, IRS1, IRS2, IRX3, IRX4, IRX5, ISCA1, ISCA2, ISCU, ISG15, ISG20, ISG20L2, ISL1-DT, ISL2, ISLR, ISLR2, ISM1, ISM2, ISOC1, ISOC2, IST1, ISX, ISY1, ISY1-RAB43
